# PMC3155635__F3

Organism: Homo sapiens
Source: Harmonizome dataset PFOCR Pathway Figure Associations 2023
Set type: pathway

Functional pathway analysis of the 12-gene genomic instability signature using Ingenuity Pathway Analysis (Pathway Figure Optical Character Recognition, )

Genes (25):
AURKA BCL2 CASC3 CASP9 CCL18 CCNB1 CCND3 CD40LG CDK4 CDKN2A E2F1 FOXA1 IL10 MUC4 MYB MYC NXF1 RBM8A SOD2 TERT TF TNF TNPO2 TP53 TPX2

Study: PMC3155635
Link: https://pfocr.wikipathways.org/figures/PMC3155635__F3.html
